Gene list: Cancer Gene Census, tumour suppressor genes
Species: Homo sapiens
Database: COSMIC

Genes (322):
- FOXO3: tier 1; AL; partners KMT2A
- CARS1: tier 1; ALCL; partners ALK
- WNK2: tier 2; gastric cancer
- ERCC3: tier 1; xeroderma pigmentosum (B)
- RHOH: tier 1; NHL; partners BCL6
- CNOT3: tier 1; T-ALL
- SLC34A2: tier 1; NSCLC; partners ROS1
- TRIM33: tier 1; papillary thyroid; partners RET
- CSMD3: tier 2; ovarian cancer, oral SCC, lung cancer
- NCOR1: tier 1; breast
- BAX: tier 1; colorectal cancer
- MGMT: tier 2; glioma
- SPEN: tier 1; SMZL, adenoid cystic carcinoma, DLBCL
- CTNNA1: tier 2; AML, MDS, cutaneous melanoma; Hereditary Diffuse Gastric Cancer Syndrome; partners RAF1
- PMS2: tier 1; hereditary non-polyposis colorectal cancer, Turcot syndrome
- TCF3: tier 1; pre B-ALL; partners PBX1, HLF, TFPT
- PPARG: tier 1; follicular thyroid; partners PAX8
- YWHAE: tier 1; endometrial stromal sarcoma; partners NUTM2A, NUTM2B
- FANCF: tier 1; Fanconi anaemia F
- MAX: tier 1; pheochromocytoma, endometrioid carcinoma, colon carcinoma
- MED12: tier 1; uterine leiomyoma, fibroadenoma, phyllodes tumour
- SDHB: tier 1; familial paraganglioma
- CYLD: tier 1; cylindroma; familial cylindromatosis, familial trichoepithelioma, Brooke-Spiegler syndrome
- FOXL2: tier 1; granulosa-cell tumour of the ovary
- ZNF331: tier 1; follicular thyroid adenoma; partners ?
- TRIM24: tier 1; APL; partners RARA
- TNFAIP3: tier 1; marginal zone B-cell lymphomas, Hodgkin lymphoma, PMBL
- STAG2: tier 1; bladder carcinoma, glioblastoma, melanoma, Ewing's sarcoma, myeloid neoplasms
- GPC5: tier 2; lung adenocarcinoma
- NFKB2: tier 1; B-NHL; partners IGH
- NTRK1: tier 1; papillary thyroid, Spitzoid tumour; partners TPM3, TPR, TFG, TP53, LMNA
- FHIT: tier 1; pleomorphic salivary gland adenoma; partners HMGA2
- KAT6B: tier 1; AML, leiomyoma; partners CREBBP, KANSL1
- CASP3: tier 2; ovarian cancer
- RPL10: tier 1; T-ALL
- RXRA: tier 1; bladder carcinoma
- CDX2: tier 1; AML; partners ETV6
- SMARCD1: tier 2; breast
- SMAD4: tier 1; colorectal, pancreatic, small intestine; juvenile polyposis
- BRIP1 (BRCA1 interacting DNA helicase 1): tier 1; Fanconi anaemia J, breast cancer susceptiblity
- FAT1: tier 1; oral squamous cell, chemorefractory CLL, head and neck, pancreatic acinar cell carcinoma
- IRF4: tier 1; MM; partners IGH
- MYH9: tier 1; ALCL; partners ALK
- PPP6C: tier 1; melanoma
- EED: tier 2; malignant peripheral nerve sheath tumours, MDS and related, lung adenocarcinoma
- RB1: tier 1; retinoblastoma, sarcoma, breast, small cell lung carcinoma; familial retinoblastoma
- CBFB: tier 1; AML; partners MYH11
- WRN: tier 1; Werner syndrome
- EXT2: tier 1; multiple exostoses type 2
- NKX2-1: tier 1; NSCLC
- TBL1XR1: tier 1; splenic marginal zone lymphoma, primary central nervous system lymphoma, colorectal carcinoma, gallbladder carcinoma
- CDK12 (cyclin dependent kinase 12): tier 1; serous ovarian
- IKZF3: tier 1; B-ALL, CLL, breast cancer, colorectal cancer; partners NAGLU, VAPB
- PTPRB: tier 1; angiosarcoma
- RANBP2: tier 1; inflammatory myofibroblastic tumour; partners ALK
- TSC2: tier 1; pulmonary lymphangioleiomyomatosis (LAM), renal angiomyolipoma, HNSCC; Tuberous sclerosis 2
- EIF3E: tier 1; colorectal; partners RSPO3
- PTPRT: tier 1; HNSCC, colorectal cancer, gastric cancer, lung cancer, melanoma
- PRKAR1A: tier 1; papillary thyroid; Carney complex; partners RET
- FH: tier 1; hereditary leiomyomatosis and renal cell cancer
- DDX10: tier 1; AML*; partners NUP98
- LEPROTL1: tier 2; lung cancer, colon cancer
- TNFRSF14: tier 1; follicular lymphoma
- PTCH1: tier 1; skin basal cell, medulloblastoma; nevoid basal cell carcinoma syndrome
- BAZ1A: tier 2; uterine carcinosarcoma, colon cancer
- PER1 (period circadian regulator 1): tier 1; AML, CMML; partners ETV6
- PRDM2: tier 2; glioma, colon adenocarcinoma, gastric carcinoma, ovarian carcinoma, HNSCC
- RECQL4: tier 1; Rothmund-Thompson syndrome
- ZRSR2: tier 1; MDS, CLL
- ARNT: tier 1; AML; partners ETV6
- BLM: tier 1; Bloom syndrome
- SMAD2: tier 1; colorectal carcinoma, hepatocellular carcinoma
- NAB2: tier 1; solitary fibrous tumour, meningeal haemangiopericytoma; partners STAT6
- FAS: tier 1; TGCT, nasal NK/T lymphoma, skin squamous cell carcinoma-burn scar related
- ASXL2: tier 2; melanoma, CCRCC, AML
- SDHD: tier 1; familial paraganglioma
- NCOR2: tier 1; prostate
- SMC1A: tier 2; AML
- MAP3K13 (mitogen-activated protein kinase kinase kinase 13): tier 1; breast
- TET1: tier 1; AML; partners KMT2A
- SPOP: tier 1; prostate, endometrial
- RBM10 (RNA binding motif protein 10): tier 1; lung adenocarcinoma
- BTK: tier 1; CLL, mantle cell lymphoma, WM
- FAT4: tier 1; lymphoma, pancreatic, head and neck, melanoma, hepatocellular carcinoma
- TGFBR2: tier 1; head and neck, colorectal; Hereditary Nonpolyposis Colorectal Cancer type 6
- AXIN2: tier 1; colorectal carcinoma, stomach carcinoma, hepatocellular carcinoma; oligodontia-colorectal cancer syndrome
- ACVR2A: tier 1; large intestine carcinoma, stomach carcinoma, pancreatic carcinoma, biliary tract, oesophagus
- NF1: tier 1; neurofibroma, glioma; neurofibromatosis type 1
- TET2: tier 1; MDS
- KDM6A: tier 1; renal cell carcinoma, bladder carcinoma, oesophageal SCC, MM, medulloblastoma, T-ALL, other tumour types
- APC: tier 1; colorectal, pancreatic, desmoid, hepatoblastoma, glioma, other CNS; adenomatous polyposis coli; Turcot syndrome
- FLCN: tier 1; Birt-Hogg-Dube syndrome
- SFPQ: tier 1; papillary renal; partners TFE3
- JAK1 (Janus kinase 1): tier 1; ALL
- LZTR1: tier 1; glioblastoma; Schwannomatosis-2
- RFWD3: tier 2; lung cancer; Fanconi anemia W
- CDC73: tier 1; parathyroid adenoma; hyperparathyroidism-jaw tumour syndrome
- RAD51C: tier 1; familial breast-ovarian cancer susceptibility 3, fanconi anaemia,
- SETD1B: tier 2; CRC, endometrium
- DICER1: tier 1; sex cord-stromal tumour, TGCT, embryonal rhabdomyosarcoma, pleuropulmonary blastoma, pituitary blastoma, Wilms tumour, thyroid cancer, other tumour types; familial pleuropulmonary blastoma or DICER1 syndrome
- FANCC: tier 1; Fanconi anaemia C
- TP53: tier 1; breast, colorectal, lung, sarcoma, prostate, adrenocortical, glioma, Spitzoid tumour, multiple other tumour types; Li-Fraumeni syndrome; partners NTRK1
- DAXX (death domain associated protein): tier 1; pancreatic neuroendocrine tumour, paediatric glioblastoma
- PHOX2B: tier 1; neuroblastoma; familial neuroblastoma
- ARID2: tier 1; hepatocellular carcinoma
- TSC1 (TSC complex subunit 1): tier 1; renal cell carcinoma, bladder carcinoma; Tuberous sclerosis 1
- BTG1: tier 1; B-CLL; partners MYC
- MAP3K1: tier 1; luminal A breast
- WT1 (WT1 transcription factor): tier 1; Wilms tumour, desmoplastic small round cell tumour; Denys-Drash syndrome, Frasier syndrome, familial Wilms tumour; partners EWSR1
- NTHL1: tier 2; Familial adenomatous polyposis
- CDKN1B: tier 1; breast, small intestine neuroendocrine tumours; multiple endocrine neoplasia type IV
- PTPN13: tier 1; lung, NSCLC, gastric, peritoneal carcinomatosis; Familial Hepatocellular Carcinoma
- BIRC3: tier 1; CLL, MALT, MCL, MM; partners MALT1
- BRCA1: tier 1; ovarian; hereditary breast/ovarian cancer
- SUFU: tier 1; medulloblastoma; medulloblastoma predisposition
- BMPR1A: tier 1; juvenile polyposis
- SOCS1: tier 1; Hodgkin lymphoma, PMBL
- XPC: tier 1; xeroderma pigmentosum (C)
- TERT: tier 1; melanoma, glioblastoma, hepatocellular carcinoma, bladder, skin basal cell, skin squamous cell, mesothelioma, medulloblastoma, other tumour types
- PPP2R1A: tier 1; clear cell ovarian carcinoma
- RSPO2: tier 1; colorectal; partners EIF3E
- NBN: tier 1; Nijmegen breakage syndrome
- CAMTA1: tier 1; epithelioid haemangioendothelioma; partners WWTR1
- MAP2K4: tier 1; pancreatic, breast, colorectal
- SOX21: tier 2; multiple myeloma
- LRP1B: tier 1; CLL, ovarian cancer, oesophageal squamous cell carcinoma, urothelial cancer
- XPA (XPA, DNA damage recognition and repair factor): tier 1; xeroderma pigmentosum (A)
- MLH1: tier 1; colorectal, endometrial, ovarian, CNS tumours; hereditary non-polyposis colorectal cancer, Turcot syndrome
- BCOR: tier 1; retinoblastoma, AML, APL (translocation); partners RARA
- CDKN2A: tier 1; melanoma, multiple other tumour types; familial malignant melanoma
- SMARCE1: tier 1
- CHEK2: tier 1; familial breast cancer
- POT1: tier 1; CLL
- ID3: tier 2; Burkitt lymphoma
- PTK6: tier 1; renal, gastric, head and neck, ovarian, others
- PTPRK: tier 1; colorectal; partners RSPO3
- CDH10: tier 2; melanoma
- ARHGAP26: tier 1; AML, MDS; partners KMT2A
- CBL: tier 1; AML, JMML, MDS; partners KMT2A
- FBXO11: tier 1; DLBCL
- RPL5: tier 1; T-ALL
- FANCD2: tier 1; Fanconi anaemia D2
- LARP4B: tier 2; CRC, glioma
- PRDM1: tier 1; DLBCL
- MSH2: tier 1; colorectal, endometrial, ovarian; hereditary non-polyposis colorectal cancer
- MEN1: tier 1; parathyroid tumours, pancreatic neuroendocrine tumour; multiple endocrine neoplasia type 1
- SDHC: tier 1; familial paraganglioma
- LATS2 (large tumor suppressor kinase 2): tier 1; malignant mesothelioma
- ARHGEF10: tier 2; colon cancer
- STAG1: tier 2; colorectal cancer, AML
- EZH2: tier 1; DLBCL
- CREBBP: tier 1; ALL, AML, DLBCL, B-NHL; partners KMT2A, MORF, KAT6A
- ETNK1: tier 1; aCML, CMML, SM-AHD, HES
- RPL22: tier 1; AML, CML; partners RUNX1
- RUNX1T1: tier 1; AML; partners KMT2A, RUNX1
- ATP1A1: tier 1; adrenal aldosterone producing adenoma
- ZFHX3: tier 1; endometrial, gastric, prostate
- BAP1: tier 1; uveal melanoma, breast, NSCLC, RCC; BAP1 tumor predisposition syndrome
- SFRP4: tier 1; colorectal cancer, melanoma, SCC, gastric cancer, oesophageal SCC
- PATZ1: tier 1; Ewing sarcoma; partners EWSR1
- ATR: tier 1; endometrial, gastric, epithelial ovarian, myeloma; familial cutaneous telangiectasia and cancer syndrome
- GRIN2A: tier 1; melanoma, colorectal carcinoma, gastric carcinoma, lung carcinoma
- QKI: tier 1; angiocentric glioma, colorectal cancer; partners MYB
- GATA1: tier 1; megakaryoblastic leukaemia of Downs syndrome
- BARD1: tier 1; breast cancer
- PRF1 (perforin 1): tier 1
- GPC3: tier 1; Simpson-Golabi-Behmel syndrome
- BCL9L: tier 1; colorectal cancer, endometrial carcinoma, gastric cancer
- NFE2L2: tier 1; NSCLC, HNSCC
- SDHAF2: tier 1; paraganglioma syndrome 2
- STK11: tier 1; NSCLC, pancreatic; Peutz-Jeghers syndrome
- DDB2 (damage specific DNA binding protein 2): tier 1; xeroderma pigmentosum (E)
- ELL: tier 1; AL; partners KMT2A
- TMEM127: tier 1
- RMI2: tier 1; PMBL, Hodgkin lymphoma; partners CIITA
- ZNRF3: tier 2; colorectal cancer, adrenocortical carcinoma, gastric cancer
- CLTC: tier 1; ALCL, renal; partners ALK, TFE3
- PALB2 (partner and localizer of BRCA2): tier 1; Fanconi anaemia N, breast cancer susceptibility
- ETV6: tier 1; congenital fibrosarcoma, multiple different leukaemia and lymphoma tumour types including ALL, secretory breast, MDS; partners NTRK3, RUNX1, PDGFRB, ABL1, MN1, ABL2, ACSL6, CHIC2, ARNT, JAK2, MECOM, CDX2, RNF217-AS1, MNX1, MDS2, PER1, SYK, TTL, FGFR3, PAX5
- LATS1: tier 1; skin basal cell carcinoma
- CLTCL1: tier 1; ALCL; partners ?
- CNTNAP2: tier 2; glioma, melanoma
- FUS: tier 1; liposarcoma, AML, Ewing sarcoma, angiomatoid fibrous histiocytoma, fibromyxoid sarcoma; partners DDIT3, ERG, FEV, ATF1, CREB3L2, CREB3L1, NFATC2
- PTPN6: tier 2; DLBCL
- ROBO2 (roundabout guidance receptor 2): tier 2; colorectal adenocarcinoma, melanoma
- ERCC5: tier 1; xeroderma pigmentosum (G)
- RAD17: tier 2; lymphoma, colon cancer
- CREB3L1: tier 1; myxofibrosarcoma; partners FUS
- CTCF: tier 1; endometrial, breast, head and neck cancer
- FANCA: tier 1; Fanconi anaemia A
- WIF1: tier 1; pleomorphic salivary gland adenoma; partners HMGA2
- EPAS1: tier 1; paraganglioma, pheochromocytoma, central nervous system hemangioblastomas
- KMT2D (lysine methyltransferase 2D): tier 1; medulloblastoma, renal
- CIITA: tier 1; PMBL, Hodgkin lymphoma; partners C15orf55, CD274, PDCD1LG2, RALGDS, RUNDC2A, RMI2, BCL6
- DROSHA: tier 1; Wilms tumour, NSCLC, bladder carcinoma
- RHOA: tier 1; diffuse gastric, T cell lymphomas, paediatric Burkitt lymphoma
- EPS15: tier 1; ALL; partners KMT2A
- NF2: tier 1; meningioma, acoustic neuroma, renal; neurofibromatosis type 2
- PTPRD: tier 2; lung cancer, kidney cancer, HNSCC, glioblastoma
- FANCG (FA complementation group G): tier 1; Fanconi anaemia G
- FEN1: tier 2
- RAD51B: tier 1; lipoma, uterine leiomyoma; partners HMGA2
- FBXW7: tier 1; colorectal, endometrial, T-ALL
- GATA3: tier 1; breast
- NRG1: tier 1; NSCLC; partners CD74
- SBDS (SBDS ribosome maturation factor): tier 1; Schwachman-Diamond syndrome
- LEF1: tier 1; B-ALL, T-ALL, eyelid sebaceous carcinoma, AML, lymphomas
- IKZF1: tier 1; ALL, DLBCL; partners BCL6
- NOTCH2: tier 1; marginal zone lymphoma, DLBCL, bladder
- SIRPA: tier 2; HNSCC, colorectal cancer, Lung SCC
- MSH6: tier 1; colorectal; hereditary non-polyposis colorectal cancer
- CDKN2C: tier 1; glioma, MM
- SMARCA4 (SWI/SNF related BAF chromatin remodeling complex subunit ATPase 4): tier 1; NSCLC, SCCOHT
- KEAP1: tier 1; NSCLC, breast carcinoma
- HNF1A: tier 1; hepatic adenoma, hepatocellular; familial hepatic adenoma
- STAT5B: tier 1; large granular lymphocytic leukaemia, skin basal cell, APL; partners RARA
- CASP8: tier 1; hepatocellular, oral squamous cell, breast
- FBLN2: tier 2; breast cancer, colorectal adenocarcinoma
- RAD50: tier 1; breast cancer
- CUL3: tier 2; lung cancer
- ARID1A: tier 1; clear cell ovarian carcinoma, RCC, breast; partners MAST2
- AXIN1: tier 1; colorectal, endometrial, prostate, hepatocellular carcinoma, hepatoblastoma, sporadic medulloblastoma
- USP44: tier 2; lung cancer, colon cancer
- ERCC4: tier 1; xeroderma pigmentosum (F)
- ARHGAP35: tier 1; endometrial carcinoma
- BRCA2: tier 1; breast, ovarian, pancreatic; hereditary breast/ovarian cancer
- PHF6: tier 1; ETP ALL
- SDHA: tier 1; GIST, paraganglioma; paragangliomas-5 (PGL5)
- ACVR1B: tier 1; pancreatic cancer
- PAX5: tier 1; NHL, ALL, B-ALL; partners IGH, ETV6, PML, FOXP1, ZNF521, ELN
- TENT5C: tier 1; MM
- BCL10: tier 1; MALT; partners IGH
- POLE: tier 1; colorectal carcinoma, endometrioid carcinoma, stomach carcinoma, skin cancer
- KLF4: tier 1; meningioma
- ESR1: tier 1; breast
- KNL1: tier 1; AML; partners KMT2A
- DNMT3A: tier 1; AML
- ERBB4: tier 1; melanoma, gastric, NSCLC
- SMAD3: tier 1; colorectal carcinoma, oral squamous cell carcinoma
- CPEB3: tier 2; lung cancer
- N4BP2: tier 2; lung cancer
- ARHGEF12: tier 1; AML; partners KMT2A
- BTG2: tier 2; DLBCL
- ASXL1: tier 1; MDS, CMML
- NFKBIE: tier 1; CLL, desmoplastic melanoma
- MRTFA: tier 1; acute megakaryocytic leukaemia; partners RBM15
- MLF1: tier 1; AML; partners NPM1
- IRS4: tier 1; glioma, rhabdomyosarcoma, melanoma, breast cancer, T-ALL; partners TRB
- DDX3X: tier 1; CLL, medulloblastoma
- AMER1: tier 1; Wilms tumour
- APOBEC3B: tier 1
- SH2B3: tier 1; MPN, sAML, erythrocytosis, B-ALL
- BUB1B: tier 1; mosaic variegated aneuploidy
- POLQ: tier 1; oral SCC
- EXT1: tier 1; multiple exostoses type 1
- CBLB: tier 1; AML
- VHL: tier 1; renal, haemangioma, pheochromocytoma; Von Hippel-Lindau syndrome
- SETD2: tier 1; clear cell renal carcinoma
- LRIG3: tier 1; NSCLC; partners ROS1
- EP300: tier 1; colorectal, breast, pancreatic, AML, ALL, DLBCL; partners KMT2A, KAT6A
- CBFA2T3: tier 1; AML; partners RUNX1, GLIS2
- CDH11: tier 1; aneurysmal bone cyst; partners USP6
- TPM3: tier 1; papillary thyroid, ALCL, NSCLC, Spitzoid tumour; partners NTRK1, ALK, ROS1
- TP63: tier 1; HNSCC, DLBCL; partners TBL1XR1
- CD274: tier 1; PMBL, Hodgkin lymphoma; partners CIITA
- RAD21: tier 1; AML, endometrium, colorectal, lung
- ATP2B3: tier 1; adrenal aldosterone producing adenoma
- CUX1: tier 1; endometrial, melanoma, colorectal, AML, MDS, other tumour types; partners CLDN7
- FOXO1: tier 1; alveolar rhabdomyosarcoma; partners PAX3, PAX7
- HOXA11: tier 1; CML; partners NUP98
- CCNB1IP1: tier 1; leiomyoma; partners HMGA2
- CNBP: tier 1; aneurysmal bone cyst; partners USP6
- BCORL1: tier 1; AML, HNSCC
- MALAT1: tier 2; renal cell carcinoma (childhood epithelioid), lung; partners TFEB
- DNM2: tier 1; T-ALL
- HOXA9: tier 1; AML*; partners NUP98, MSI2
- CCNC: tier 2; T-ALL
- NOTCH1: tier 1; T-ALL, breast, bladder, skin SCC, lung SCC, head and neck SCC; partners TRB, SEC16A, GABBR2
- POLG: tier 2; CRC
- TBX3 (T-box transcription factor 3): tier 1; breast, large intestine, skin
- NDRG1 (N-myc downstream regulated 1): tier 1; prostate; partners ERG
- POLD1: tier 1; CRC; Lynch syndrome
- CHD2: tier 2; melanoma, large intestine, CLL, monoclonal B lymphocytosis
- MUTYH (mutY DNA glycosylase): tier 1; adenomatous polyposis coli
- PIK3R1: tier 1; glioblastoma, ovarian, colorectal
- FES: tier 1; HNSCC, ovarian carcinoma
- BCL11B (BCL11 transcription factor B): tier 1; T-ALL; partners TLX3
- RNF43: tier 1; cholangiocarcinoma, ovary, pancreas
- PABPC1: tier 2; HNSCC, biliary tract carcinoma
- CCDC6: tier 1; papillary thyroid, CML, NSCLC; partners RET, PDGFRB
- CDH1: tier 1; lobular breast, gastric; familial gastric carcinoma
- ZBTB16: tier 1; APL; partners RARA
- NCOA4: tier 1; papillary thyroid; partners RET
- ABI1: tier 1; AML; partners KMT2A
- KLF6: tier 1; prostate, glioma
- RUNX1: tier 1; AML, pre B-ALL, T-ALL; partners RPL22, MECOM, CBFA2T3, RUNX1T1, ETV6, AFF3
- CIC: tier 1; oligodendroglioma, soft tissue sarcoma; partners DUX4L1, FOXO4
- CEBPA: tier 1; AML, MDS
- ELF3: tier 2; pancreatic cancer
- SMARCB1: tier 1; malignant rhabdoid; rhabdoid predisposition syndrome
- SUZ12: tier 1; endometrial stromal tumour; partners JAZF1
- PTPRC: tier 1; T-ALL
- ERCC2: tier 1; xeroderma pigmentosum (D)
- ARID1B: tier 1; breast, hepatocellular carcinoma, clear cell ovarian carcinoma
- FOXO4: tier 1; AL, soft tissue sarcoma; partners KMT2A, CIC
- PBRM1: tier 1; clear cell renal carcinoma, breast
- IGF2BP2: tier 2; lymphoma
- CASP9: tier 2; glioma
- KDM5C: tier 1; clear cell renal carcinoma
- EBF1: tier 1; lipoma; partners HMGA2
- ELF4: tier 1; AML; partners ERG
- ZMYM3: tier 2; CRC, breast cancer
- FANCE: tier 1; Fanconi anaemia E
- ARHGEF10L: tier 2; lymphoma
- CDKN1A: tier 2; bladder cancer
- B2M: tier 1; DLBCL, melanoma, colorectal adenocarcinoma
- TRAF7: tier 1; meningioma
- KMT2C: tier 1; medulloblastoma
- ATRX: tier 1; pancreatic neuroendocrine tumours, paediatric GBM
- PTEN: tier 1; glioma, prostate, endometrial; Cowden syndrome, Bannayan-Riley-Ruvalcaba syndrome
- ATM: tier 1; T-PLL; ataxia-telangiectasia
- PML: tier 1; APL, ALL; partners RARA, PAX5
